Schindler disease
Rattus norvegicus, Rat Genome Database disease ontology annotations

A lysosomal storage disease that has material basis in homozygous or compound heterozygous mutation in the NAGA gene on chromosome 22q13.2.

Identifier: DOID:0112317
Synonyms: Alpha-N-Acetylgalactosaminidase Deficiency; Alpha-Naga Deficiency; Lysosomal Alpha-N-Acetylgalactosaminidase Deficiency; Naga Deficiency
Parent terms: is a autosomal recessive disease; is a lysosomal storage disease
Child terms with annotated genes: Schindler disease type 1 (1); Kanzaki disease (1); Schindler disease type 3 (1)
Evidence codes: ISO sequence orthology

Genes annotated directly (1):
- Naga (alpha-N-acetylgalactosaminidase): ISO from ClinVar PMID:11251574
